# clathrin-coated pit

Organism: Canis lupus familiaris
Source: Gene Ontology annotations
Aspect: cellular component
Evidence codes: IBA biological aspect of ancestor; IEA electronic annotation; ISS sequence or structural similarity

A part of the endomembrane system in the form of an invagination of a membrane upon which a clathrin coat forms, and that can be converted by vesicle budding into a clathrin-coated vesicle. Coated pits form on the plasma membrane, where they are involved in receptor-mediated selective transport of many proteins and other macromolecules across the cell membrane, in the trans-Golgi network, and on some endosomes.

Genes annotated directly (6):
- ACKR3 (atypical chemokine receptor 3): located in, ISS; IEA
- BMPR2 (bone morphogenetic protein receptor type 2): is active in, IEA
- CCDC32 (coiled-coil domain containing 32): part of, IEA
- FCHO2 (FCH and mu domain containing endocytic adaptor 2): is active in, IBA | located in, IEA
- FCHSD2 (FCH and double SH3 domains 2): colocalizes with, IEA | located in, IEA
- SNAP91 (synaptosome associated protein 91): is active in, IBA | located in, IEA

Genes annotated directly: located in, IEA (38):
- SH3BP4 (SH3 domain binding protein 4)
- VLDLR (very low density lipoprotein receptor)
- AP1S1 (adaptor related protein complex 1 subunit sigma 1)
- HIP1R (huntingtin interacting protein 1 related)
- SGIP1 (SH3GL interacting endocytic adaptor 1)
- LOC119868747 (AP-1 complex subunit sigma-2-like)
- MYO6 (myosin VI)
- AP1S2 (adaptor related protein complex 1 subunit sigma 2)
- CUBN (cubilin)
- EPS15 (epidermal growth factor receptor pathway substrate 15)
- DNM1 (dynamin 1)
- ARRB2 (arrestin beta 2)
- NECAP1 (NECAP endocytosis associated 1)
- SORT1 (sortilin 1)
- GAS7 (growth arrest specific 7)
- SNX9 (sorting nexin 9)
- A0A8I3P9Q7
- DNM1L (dynamin 1 like)
- FCHO1 (FCH and mu domain containing endocytic adaptor 1)
- BMP2K (BMP2 inducible kinase)
- PICALM (phosphatidylinositol binding clathrin assembly protein)
- ARRB1 (arrestin beta 1)
- ATAT1 (alpha tubulin acetyltransferase 1)
- SPHK1 (sphingosine kinase 1)
- RAB35 (RAB35, member RAS oncogene family)
- TNK2 (tyrosine kinase non receptor 2)
- OCRL (OCRL inositol polyphosphate-5-phosphatase)
- CLTC (clathrin heavy chain)
- AAK1 (AP2 associated kinase 1)
- STON1 (stonin 1)
- LDLR (low density lipoprotein receptor)
- AP2M1 (adaptor related protein complex 2 subunit mu 1)
- CLTCL1 (clathrin heavy chain like 1)
- DAB2 (DAB adaptor protein 2)
- APP (amyloid beta precursor protein)
- QTRT1 (queuine tRNA-ribosyltransferase catalytic subunit 1)
- LOC119867035 (intersectin-1-like)
- LOC119868890 (dynamin-1-like protein)

Further genes annotated to more specific terms (8):
AP2A1 AP2A2 AP2B1 CLTA CLTB EPS15L1 SLC18A3 TBC1D5

Identifier: GO:0005905
Synonyms: coated pit
Parent terms: is a membrane; part of endomembrane system
Child terms with annotated genes: clathrin coat of coated pit (13)
